abnormally necrotic eye photoreceptor cell
Xenopus tropicalis, Xenbase phenotype annotations

An abnormally necrotic eye photoreceptor cell.

Identifier: XPO:0140240

Genes whose perturbation gives this phenotype (1):
- mtnr1a (melatonin receptor 1A): CRISPR PMID:32792587
